# CENPBD1 (CENPB DNA-binding domain containing 1, pseudogene)

Organism: Homo sapiens
Source: ChEA3 tissue library, adipose
Content: genes co-expressed with the factor in samples of this tissue

Co-expressed genes (300):
NBDY, C6orf47, RP11-453E17.3, ALX3, TMEM102, PIGBOS1, EXO5, ZNF57, UCHL3, ATE1OSP, MRPS31P4, KDM8, NUPR2, LINC03124, SMIM10L2B, FAM86FP, CCDC192, RPSAP41, MDP1, ZCCHC18, RP11-81A22.5, RP13-512J5.1, RAET1G, TSTD3P, MIPEPP3,
VMA12, RP11-425L10.1, RP11-111F5.5, ZNF174, CCL27, CDX1, RAB3A, FAM86HP, RP11-795F19.5, SMURF2P1, RP11-96L14.7, RP11-65B7.2, RFPL1, SLC25A24P1, RP11-27I1.4, SVIL2P, PTCHD3P1, RP11-104G3.2, RP11-456N14.6, ACMSD, SMIM2, RP11-763B22.3, MRPL36, TMEM191B, LRRC74BNL,
TCP10L, DUXAP8, FAM187A, UPK1A, RPL23AP1, WASHC2FP, ERLEC1P1, NOL12, RP11-403F21.4, ZNRF2P2, FTCDNL1, RPL23AP53, RP11-145E5.5, VPS11, RP11-204M4.2, KCNK4, RP4-614O4.11, PYY, RIOX1, PFN1P6, RP11-322E11.6, CDIPTOSP, FSTL5, INHCAP, MISFA,
RP11-55J15.2, LAMP5, PYY2, PGBD4P3, RP11-1223D19.1, SRP54-AS1, DDN, RP11-77K12.5, SPTLC1P1, CATSPERZ, SERGEF, PPP1R2, EEF1DP2, MS4A15, RP11-343C2.9, CALHM6, RPS21P4, RP3-461F17.3, ZNF705A, CSPG4P5, C10orf143, GPR158, PDE4DIPP4, TMEM238L, CH17-270A2.2,
RP11-123K3.4, RP11-23J9.6, OR8T1P, IFITM4P, AC144568.4, CTD-2313N18.7, ABHD16A, GCSHP3, ALPP, RP11-382B18.5, TDH, YTHDF3, AC007389.1, RP11-369J21.13, GLUD1P2, RP11-727A23.1, LRRC37A6P, RP11-407P15.1, ANKRD18CP, ACSM4, WASHC2EP, AC016582.2, TRIM31, HNRNPA1P7, HCG22,
GLUD1P6, KRTAP5-2, OR7E14P, PPP1R2P1, PFN1P3, RP11-834C11.7, CPLX3, CEACAM20, GPN1, UBXN8, CTXN2, RP1-37E16.12, RP11-404P21.9, AC005779.2, RP3-465N24.5, LRRC7, SERTM2, FAM25A, UGT2B17, DASS-23B5.1, DEFB109B, ZCCHC12, ALPI, SYNJ2BP-COX16, INCA1,
CLVS2, CALML3, C3orf85, RP11-756A22.7, LA16C-60H5.7, ANKFN1, TMEM231, CTD-2207L17.1, GRM5, SIGLEC22P, CA7, RP11-343C2.7, AC092835.2, RP11-885B4.2, RP11-303G3.6, SLC39A12, SCAMP1, SPINK7, RP11-43F13.1, RP11-193F5.4, RP11-248C1.3, LGALS9DP, ACSM5P1, PFN1P4, BRINP3,
CIMIP6, RP11-84A14.6, CTD-2285G11.1, ZBTB45P1, ENPP7P4, XX-FW81066F1.2, RP11-402G3.5, HSFY2, TRIM26BP, MRPL42P4, DPPA2P4, LINC00674, SNUPN, PARP4P3, DEFB109D, RPL7P42, CYP4A26P, FAM3D, CTC-295J13.3, NKX6-2, RP11-586K12.13, NBEAP3, MBLAC1, CFAP47, MRPL35P3,
ZNF883, AF001550.9, RP11-672F9.1, RP11-553K23.2, RP13-210D15.4, RP11-496I2.5, NDP, RP11-403I13.9, ZNF705EP, RP11-392E22.5, LY6D, SI, RPL23AP74, CHMP4A, CEP164P1, RP3-391O22.3, CHRM1, RP11-301M17.1, KCNJ4, RP11-213G2.1, RP11-508N22.9, RP11-15B24.3, APOA4, RP11-262H14.11, MGAM2,
AC004381.8, CNIH2, RP11-1221G12.2, RP11-119J18.1, RP11-182J1.14, RP11-1223D19.2, RP11-108M9.5, NUS1P2, RP11-157L3.6, GLUD1P3, FAM25BP, RP11-50E11.2, FAM187B2P, LCT, SYT13, LDC1P, NBPF5P, AC000095.12, RP11-403I13.4, ST3GAL1P1, ENPP7P3, TIRAP, CTD-2666L21.1, GIMD1, UGT2B7,
RP11-613H2.1, ANTXRLP1, UBE2L2, POLDIP2, AC055876.1, RNY4P13, E2F4, FAM91A3P, RP11-89K11.1, TMEM61, DEFB109A, ANKRD62P1, ERICH6, GPR79P, RP11-815J4.6, STRIP1, RP5-937E21.8, TRGV1, PTMAP4, AGAP13P, LYPD8, AP005242.1, CTD-2547E10.6, CYP4A27P, AC025263.3,
RP11-307N16.6, OR52H2P, AC007228.8, RP11-64D22.5, RP11-505K9.4, MT1DP, RP11-402G3.3, RP11-474N8.9, RAB40AL, RP11-340E6.1, EVX1, POLR1H, CLCA4, TMEM265, RP11-58C22.1, RPL23AP2, SPDYE18, GPR162, TPTE2P5, RP11-113C12.4, RP11-848G14.2, RFPL2, H3P4, RP11-74C1.2, ARSLP1
